Relations of Homo sapiens TPRKB in curated interaction databases, through Pathway Commons

TPRKB interacts with ACTR2 (BioGRID) [PMID 22863883]; ACTR3 (BioGRID) [PMID 22863883]; AGFG1 (BioGRID) [PMID 22863883]; ANO4 (BioGRID) [PMID 33961781]; ARPC1A (BioGRID) [PMID 22863883]; ARPC1B (BioGRID) [PMID 22863883]; ARPC2 (BioGRID) [PMID 22863883]; ARPC4 (BioGRID) [PMID 22863883]; ARPC5 (BioGRID) [PMID 22863883]; BAG3 (BioGRID) [PMID 23824909]; C8orf76 (BioGRID) [PMID 33961781]; CALU (BioGRID) [PMID 22863883]; CD2AP (BioGRID) [PMID 35831314]; COMMD10 (IntAct/BioGRID) [PMID 28514442]; CPSF6 (BioGRID) [PMID 33961781]; CREBBP (BioGRID) [PMID 35831314]; DBNL (BioGRID) [PMID 22863883]; DPYSL2 (BioGRID) [PMID 35831314]; FKBP4 (BioGRID) [PMID 35831314]; G6PD (BioGRID) [PMID 35831314]; GATD1 (IntAct/BioGRID) [PMID 28514442]; GDI1 (BioGRID) [PMID 35831314]; GON7 (IntAct/BioGRID) [PMID 22863883, 31481669]; GORASP1 (IntAct/BioGRID) [PMID 28514442, 33961781]; H1-5 (IntAct/BioGRID) [PMID 30021884].
TPRKB interacts with HNF4A (BIND) [PMID 14988562]; HSF1 (BioGRID) [PMID 22863883]; HSPBP1 (BioGRID) [PMID 22863883]; IPO11 (BioGRID) [PMID 22863883]; KIFBP (BioGRID) [PMID 22863883]; LAGE3 (IntAct/BioGRID) [PMID 22912744, 31481669, 33961781]; LAP3 (BioGRID) [PMID 22863883]; LPP (BioGRID) [PMID 22863883]; MBIP (IntAct/BioGRID) [PMID 26186194, 28514442, 33961781]; METTL1 (BioGRID) [PMID 22863883]; MINPP1 (BioGRID) [PMID 35831314]; MMUT (BioGRID) [PMID 35831314]; MSH5 (BioGRID) [PMID 33961781]; NIF3L1 (BioGRID) [PMID 22863883]; NUP43 (IntAct/BioGRID) [PMID 26186194, 28514442, 33961781]; OSGEP (IntAct/BioGRID) [PMID 22863883, 22912744, 26186194, 28514442, 31481669, 33961781]; P3H1 (BioGRID) [PMID 22863883]; POLR3E (BioGRID) [PMID 35271311]; POP7 (BioGRID) [PMID 33961781]; PRAME (BioGRID) [PMID 22912744]; PRKACB (BioGRID) [PMID 22863883]; RANGAP1 (BioGRID) [PMID 22863883]; RIPK1 (BioGRID) [PMID 35831314]; RPA2 (BioGRID) [PMID 22863883]; SEC31A (BioGRID) [PMID 35831314].
TPRKB interacts with SH3GL1 (BioGRID) [PMID 22863883]; SH3GLB1 (BioGRID) [PMID 22863883]; SPOCK2 (BioGRID) [PMID 33961781]; THG1L (BioGRID) [PMID 22863883]; TMEM25 (BioGRID) [PMID 26186194]; TP53RK (IntAct/BioGRID/HPRD) [PMID 12659830, 16189514, 22863883, 22912744, 22939629, 23414517 and 9 more]; TPD52L2 (BioGRID) [PMID 22863883]; TRIM27 (IntAct/BioGRID) [PMID 25416956]; TRIM67 (BioGRID) [PMID 36215168]; TRMT1 (BioGRID) [PMID 22939629]; UBE2S (BioGRID) [PMID 22939629].
TPRKB is affected by divalent metal cation (IntAct) [PMID 14681455, 27903914, 31481669, 33547416, 34614169].
TPRKB is in a complex with GON7 (IntAct) [PMID 14681455, 27903914, 31481669, 33547416, 34614169]; LAGE3 (IntAct/CORUM) [PMID 14681455, 22912744, 27903914, 31481669, 33547416, 34614169]; OSGEP (IntAct/CORUM) [PMID 14681455, 22912744, 27903914, 31481669, 33547416, 34614169]; TP53RK (IntAct/CORUM) [PMID 14681455, 22912744, 27903914, 31481669, 33547416, 34614169].